Abnormal Tibia Morphology MP:0000558
Mus musculus, Enrichr library MGI Mammalian Phenotype Level 4 2024

Set type: genes associated with a phenotype
Resource: http://www.informatics.jax.org/

Genes (55):
Evc, Trp53, Hcar1, C1rl, Hoxd12, Aqp9, Sik3, Rnf10, Csf1, Pitx1, Igf2, Ror2, Grem1, Hells, Lnpk, Cpap, Ctsk, Duoxa2, Col1a2, Fbn2, Socs2, Col9a2, Tnfrsf11a, Klf10, Bmp5,
Zmpste24, Runx2, Fgfr3, Idua, Ano5, Sparc, Fmn1, Dnase1l2, Prrx1, Zbtb16, Stat1, Col9a1, Lrrk1, Pgr, Acsl4, Foxc1, Chst14, Acp5, Smpd3, Cyp27b1, Vdr, Cbx6, Hoxa11, Bnip2, Tent5a,
Col1a1, Stard10, Gdf5, Pcsk5, Aff3
